Organism: Homo sapiens
Source: Harmonizome dataset COSMIC Cell Line Gene CNV Profiles
Set type: cell line
Association: gene-cell line associations by copy number variation of gene across cell lines
Measurement: copy number variation by microarray

High copy number (75):
- TANC2 (tetratricopeptide repeat, ankyrin repeat and coiled-coil containing 2)
- TPX2 (TPX2 microtubule nucleation factor)
- HM13-AS1 (HM13 antisense RNA 1)
- LINC00028 (long independently transcribed non-coding RNA 28)
- DEFB116 (defensin beta 116)
- DEFB115 (defensin beta 115)
- DEFB118 (defensin beta 118)
- DEFB119 (defensin beta 119)
- DEFB123 (defensin beta 123)
- DEFB122 (defensin beta 122 (pseudogene))
- REM1 (RRAD and GEM like GTPase 1)
- DEFB124 (defensin beta 124)
- DEFB121 (defensin beta 121)
- ID1 (inhibitor of DNA binding 1)
- BCL2L1 (BCL2 like 1)
- COX4I2 (cytochrome c oxidase subunit 4I2)
- HM13 (histocompatibility minor 13)
- MIR3193 (microRNA 3193)
- CHRAC1 (chromatin accessibility complex subunit 1)
- AGO2 (argonaute RISC catalytic component 2)
- TRAPPC9 (trafficking protein particle complex subunit 9)
- PTK2 (protein tyrosine kinase 2)
- MIR5194 (microRNA 5194)
- ASAP1-IT1 (ASAP1 intronic transcript 1)
- CYRIB (CYFIP related Rac1 interactor B)
- ASAP1 (ArfGAP with SH3 domain, ankyrin repeat and PH domain 1)
- ADCY8 (adenylate cyclase 8)
- ZHX2 (zinc fingers and homeoboxes 2)
- GSDMC (gasdermin C)
- SACK1A-AS1 (SACK1A antisense RNA 1)
- DERL1 (derlin 1)
- SACK1A (scaffolding CK1 anchoring protein A)
- DEPTOR (DEP domain containing MTOR interacting protein)
- C8orf76 (chromosome 8 open reading frame 76)
- MIR4663 (microRNA 4663)
- RNF139 (ring finger protein 139)
- KLHL38 (kelch like family member 38)
- NTAQ1 (N-terminal glutamine amidase 1)
- ZHX1 (zinc fingers and homeoboxes 1)
- SNTB1 (syntrophin beta 1)
- HAS2-AS1 (HAS2 antisense RNA 1)
- TYW2 (tRNA wybutosine-synthesizing protein 2)
- ATAD2 (ATPase family AAA domain containing 2)
- HAS2 (hyaluronan synthase 2)
- MTBP (MDM2 binding protein)
- FBXO32 (F-box protein 32)
- TMEM65 (transmembrane protein 65)
- MTSS1 (MTSS I-BAR domain containing 1)
- ANXA13 (annexin A13)
- NDUFB9 (NADH:ubiquinone oxidoreductase subunit B9)
- TATDN1 (TatD DNase domain containing 1)
- COL14A1 (collagen type XIV alpha 1 chain)
- FER1L6-AS1 (FER1L6 antisense RNA 1)
- MRPL13 (mitochondrial ribosomal protein L13)
- FAM91A1 (family with sequence similarity 91 member A1)
- ZNF572 (zinc finger protein 572)
- WASHC5 (WASH complex subunit 5)
- SQLE (squalene epoxidase)
- FER1L6 (fer-1 like family member 6)
- NSMCE2 (NSE2 SUMO ligase component of SMC5/6 complex)
- TRIB1 (tribbles pseudokinase 1)
- CCDC26 (CCDC26 long non-coding RNA)
- LINC00861 (long independently transcribed non-coding RNA 861)
- SNORA25 (small nucleolar RNA, H/ACA box 25)
- LRATD2 (LRAT domain containing 2)
- PCAT1 (prostate cancer associated transcript 1)
- MIR1206 (microRNA 1206)
- MIR1208 (microRNA 1208)
- MIR1207 (microRNA 1207)
- MIR1205 (microRNA 1205)
- LINC02912 (long independently transcribed non-coding RNA 2912)
- CCAT1 (colon cancer associated transcript 1)
- POU5F1B (POU class 5 homeobox 1B)
- MIR1204 (microRNA 1204)
- PVT1 (Pvt1 oncogene)

Low copy number (21):
TMPRSS11E, MIR548W, ALPK1, RNF144A, GRASLND, UTRN, ANKS1B, MAP4K5, NIN, ATL1, MIR3179-3, NOMO1, PDXDC1, SAV1, FDFT1, CTSB, MIR3180-3, UGT2B15, HLA-H, HLA-J, HCG4B

Gene list: JHOS-3
A immortal human ovary-derived fibroblast cell line cell that has the characteristics: Japanese ovarian serous adenocarcinoma. Said CA125 producing. Cell growth is slow. (Cell Line Ontology, CLO_0051450)
